Organism: Homo sapiens
Source: Harmonizome dataset TISSUES Experimental Tissue Protein Expression Evidence Scores
Set type: tissue
Association: protein-tissue associations by integrating evidence from experimental studies
Measurement: association by data aggregation

Genes (120):
NRGN, RPL39, TMSB4XP8, RPL34, RPL32, FTH1, RPL30, PCP4, SPARCL1, UBC, MBP, APOD, EIF4A2, RPS18, RPL41, CRYAB, PLP1, CLU, RPS11, UBB, ARPP21, TMSB10, TMEM54, RPS15, RTN4,
CALM2, HSP90AA1, PPP1R1B, NUP210L, USP48, TUBA1A, CNP, BEX3, MGP, PPP3CA, TPT1, CALM1, GFAP, RPS27A, RPL9, RPS29, RPS23, COX6A1, RPS24, RPL27A, RPL37A, EML6, TMSB4X, MATR3, C1orf56,
RTN3, JUND, PGAM4, MDH1, SRP14, SEPTIN7, NGRN, PMP22, CST3, GPM6A, GPM6B, DSTN, TTR, KIF5C, PPP2CB, BPHL, REC114, SARAF, RETSAT, GJA1, EEF2, SRP9, VIM, STXBP1, MORF4L2,
MT3, CALM3, PEBP1, SERINC1, OAZ1, SERPINI1, ITM2B, QDPR, S100A10, B2M, SNX32, SOD1, DYNLL1, BEX1, RTN1, PFN2, BASP1, YWHAQ, YWHAH, YWHAB, RSF1, PSAP, ATP5F1A, CHN1, ISCU,
SKP1, TSC22D1, COXFA4, MOAP1, SNAP25, PGAM1, RPLP1, RAC1, DPYSL2, NEFL, CPE, PRNP, ATP6V0C, ARL6IP1, PRKAR1A, NDFIP1, CAMK2N1, UCHL1, NME7, VSNL1

Set: ganglion
A group of nerve cell bodies located outside the central nervous system. The term is occasionally applied to certain nuclear groups within the brain or spinal cord, such as the basal ganglia. (BRENDA Tissue and Enzyme Source Ontology, BTO_0000497)
